fever generation
Xenopus laevis, Gene Ontology annotations

The heat generation process that results in a rise in body temperature above the normal, often as a response to infection.

Identifier: GO:0001660
Parent terms: is a acute-phase response; is a heat generation
Aspect: biological process
Evidence codes: IEA electronic annotation

Genes annotated directly (1):
- il1b.S (interleukin 1 beta S homeolog): acts upstream of or within, IEA
